Organism: Homo sapiens
Source: miEAA, miRTarBase mature

microRNAs (4):
hsa-miR-192-5p, hsa-miR-193b-3p, hsa-miR-215-5p, hsa-miR-484

microRNA set: PSMC3IP
